Disease: Charcot-Marie-Tooth Disease, axonal, type 2GG
Species: Homo sapiens
Database: GenCC gene-disease validity submissions
Identifier: MONDO:0011675

Genes (1):
- GBF1 (golgi brefeldin A resistant guanine nucleotide exchange factor 1): strong (autosomal dominant, PanelApp Australia) PMID:32937143
